Organism: Gallus gallus
Source: Gene Ontology annotations
Aspect: molecular function
Evidence codes: IBA biological aspect of ancestor; IEA electronic annotation

Genes annotated directly (2):
- IL2RA (interleukin 2 receptor subunit alpha): enables, IEA
- IL2RB (interleukin 2 receptor subunit beta): enables, IBA; IEA

GO term: interleukin-2 binding
Binding to interleukin-2.
Identifier: GO:0019976
Synonyms: IL-2 binding
Parent terms: is a growth factor binding; is a cytokine binding
